# MP:0004830 short incisors

Organism: Mus musculus
Source: Enrichr library MGI Mammalian Phenotype 2017
Set type: genes associated with a phenotype

Genes (15):
- Amelx (amelogenin, X-linked)
- Chuk (conserved helix-loop-helix ubiquitous kinase)
- Ctnnb1 (catenin beta 1)
- Eda (ectodysplasin-A)
- Edar (ectodysplasin-A receptor)
- Evc2 (EvC ciliary complex subunit 2)
- Fgf10 (fibroblast growth factor 10)
- Grem2 (gremlin 2, DAN family BMP antagonist)
- Itga11 (integrin alpha 11)
- Lmna (lamin A)
- Lrp6 (low density lipoprotein receptor-related protein 6)
- Mmp14 (matrix metallopeptidase 14 (membrane-inserted))
- Nectin1 (nectin cell adhesion molecule 1)
- Ostm1 (osteopetrosis associated transmembrane protein 1)
- Postn (periostin, osteoblast specific factor)
